# PMC5263239-mmc2.xls-SEM Wt MLL-Gene Name 1614 Unique KMT2A

Organism: Homo sapiens
Source: Enrichr library Rummagene transcription factors
Set type: gene sets mined from supplementary tables of open-access papers
Resource: https://rummagene.com/

Genes (1496):
AAGAB, AAMDC, AARS1, AARSD1, ABCA5, ABHD13, ABHD16A, ABI2, ABTB2, ACAD10, ACAT2, ACBD7, ACCS, ACLY, ACOX1, ACSF2, ACSL4, ACSL5, ACSS1, ACTA2, ACTR10, ACVR1, ACVR1C, ADA, ADAM28,
ADAR, ADCY6, ADD2, ADI1, ADNP, ADRB2, AFTPH, AGBL2, AGGF1, AGO4, AKAP1, AKAP10, AKAP3, AKR1B1, ALAS1, ALDH3B1, ALDH5A1, ALG13, ALG8, ALG9, ALKBH4, ALLC, ALMS1, AMACR, AMBRA1,
AMIGO2, AMN1, ANAPC1, ANAPC16, ANGPTL2, ANKMY2, ANKRA2, ANKRD31, ANKRD33B, ANKRD42, ANKRD49, ANKRD54, ANKZF1, ANO5, ANPEP, ANXA11, ANXA4, AP1S2, AP1S3, AP3S2, AP4S1, APH1B, APLF, APLP2, APOL1,
APOL2, APOL6, APTX, AQP11, AQR, ARHGAP12, ARHGAP20, ARHGAP31, ARHGEF11, ARHGEF2, ARHGEF3, ARHGEF39, ARHGEF7, ARID1A, ARMC2, ARPC1A, ARPC5L, ASAH2, ASB7, ASNS, ASTE1, ASXL1, ATAD1, ATF1, ATF6,
ATG10, ATG2B, ATL3, ATP10A, ATP23, ATP5MG, ATP5MGL, ATP5MK, ATP6V0A2, ATP6V1H, ATP7A, ATR, ATRIP, ATRN, ATXN7L1, AUNIP, AZI2, B2M, B3GALNT1, BAG5, BANF1, BASP1, BATF3, BCAR3, BCCIP,
BCKDHB, BCL2L1, BCL2L13, BCL9L, BDH1, BEND3, BEND5, BEND6, BLOC1S2, BLTP3A, BMP4, BNC2, BNIP2, BOD1L1, BOLA3, BRAP, BRCC3, BRD2, BRF2, BRK1, BSG, BTBD10, BTBD6, BTF3, BUD13,
BZW2, C2CD2, CA2, CACNA2D1, CACNB1, CACNB3, CAD, CADM2, CAGE1, CALHM2, CALM1, CAMK4, CAP1, CAPRIN2, CAPZA2, CAPZB, CARMIL1, CASC3, CASP1, CASP7, CASP8AP2, CAST, CAV1, CBX1, CC2D2B,
CCDC112, CCDC169-SOHLH2, CCDC171, CCDC25, CCDC38, CCDC66, CCDC69, CCDC82, CCN2, CCNA1, CCNF, CCNG1, CCNG2, CCNI, CCNL2, CCNY, CCP110, CCSER1, CCT2, CCT4, CCT7, CD244, CD274, CD55, CD72,
CD93, CDC14A, CDC37L1, CDC42BPA, CDC7, CDCA2, CDH2, CDK5RAP1, CDNF, CDR2, CDV3, CDYL2, CEBPG, CELF2, CENPK, CENPO, CEP19, CEP290, CEP295, CEP43, CEP57, CEP57L1, CEP68, CERS2, CFAP36,
CFAP97, CGN, CHCHD1, CHCHD4, CHD8, CHERP, CHMP1B, CHMP2B, CHN1, CHST2, CHSY3, CHTF8, CIAPIN1, CIDEB, CILK1, CKLF, CLCC1, CLCN3, CLNS1A, CLTB, CMPK2, CMSS1, CMTM7, CMTR1, CNEP1R1,
CNKSR2, CNNM2, CNOT6, CNTNAP2, COA4, COA8, COCH, COG1, COIL, COMMD2, COPB2, COPG1, COPS6, COPS7B, COPS8, COQ3, COQ9, CORO2B, COX11, COX15, COX16, COX4I1, COX7A2, COX7A2L, COX7A2P2,
CPOX, CRACR2A, CREBL2, CRLS1, CROT, CRYZL1, CSRP2, CSTF3, CTDSP1, CWC22, CXXC4, CYB5D2, CYBC1, CYFIP2, CYREN, CYRIB, DAAM1, DACT1, DALRD3, DAP, DARS1, DCAF5, DCBLD2, DCHS2, DCPH1,
DCPS, DCTD, DCTN4, DCUN1D1, DCUN1D4, DCUN1D5, DDB1, DDX19A, DDX24, DDX50, DDX55, DDX60, DEF6, DENND2D, DERPC, DGLUCY, DHRS3, DHX58, DIDO1, DIP2A, DIS3L2, DISP1, DLD, DMAC2L, DMAP1,
DNAJA1, DNAJC19, DNAJC25, DNAJC25-GNG10, DNAJC3, DNM3, DOCK5, DPH6, DPP8, DPY30, DPYSL3, DRAM1, DRG2, DST, DTNB, DTX3L, DTX4, DTYMK, DUS4L, DVL2, DVL3, DYNC1I1, DYNC2I2, DYNLL1, E2F2,
E2F3, E2F5, ECI1, EDARADD, EDRF1, EEF1AKMT2, EEF1AKMT3, EEF2K, EEFSEC, EFTUD2, EHBP1, EIF1, EIF1AD, EIF2AK4, EIF2B4, EIF4A3, EIF4E2, ELMO1, ELOC, ELOVL1, EMC7, EMC8, EML5, ENAH, ENDOD1,
ENO1, ENO2, ENY2, EPB41L5, EPC2, EPHA3, EPHX1, EPM2A, ERAL1, ERCC3, ERMP1, ERO1B, ESCO2, ETF1, ETFDH, ETHE1, EVA1B, EXOC2, EXOSC7, EXTL2, F11R, FAABTP, FADS1, FAM13C, FAM151B,
FAM161A, FAM161B, FAM174A, FAM229B, FAM3C, FAM47E, FAM47E-STBD1, FAM53A, FAM76B, FAN1, FANCA, FANCC, FANCF, FANCI, FASTKD5, FBN2, FBXL20, FBXL3, FBXO36, FBXO43, FBXO48, FGF5, FKTN, FLOT2, FNDC3B,
FOXJ2, FOXK2, FOXM1, FOXN3, FRA10AC1, FRG1, FTH1, FTSJ3, FUNDC2, FXR1, GAK, GALK2, GALNT14, GALNT3, GAPDH, GAREM1, GAS2L3, GBA1, GBE1, GCFC2, GCN1, GDAP2, GDE1, GEM, GEMIN5,
GEMIN7, GFI1, GFM2, GGH, GID8, GIMAP8, GIT1, GLCE, GLIPR1, GLOD4, GLUL, GLYR1, GMDS, GNB1L, GNB5, GNE, GNPAT, GORASP1, GOSR2, GPALPP1, GPAM, GPD2, GRAP, GRAP2, GRAPL,
GRPEL1, GSKIP, GSPT2, GSTO2, GTF2H5, GTF2IRD2, GTF2IRD2B, GTF3A, GTPBP10, GUCY1A2, GUCY1B1, GYG1, H1-10, HAAO, HABP4, HACD1, HACD4, HAUS2, HBS1L, HCFC2, HDAC7, HDDC3, HEATR5A, HECTD2, HEG1,
HERC1, HERC3, HEXA, HEXIM2, HEY2, HHAT, HIP1, HIPK1, HIRIP3, HLCS, HLTF, HMGXB4, HNRNPM, HPCAL1, HPDL, HPF1, HPS3, HPS5, HPSE, HSD17B4, HSF2BP, HSPA13, HSPA14, HSPBAP1, HTATIP2,
HUNK, HVCN1, ICA1L, IDE, IDH1, IFI27, IFI27L1, IFI27L2, IFI35, IFIT2, IFT20, IFT57, IGFBP4, IGHMBP2, IGSF11, IGSF3, IL12A, IL15, IL16, IL1RAP, IL21R, IL27RA, ILF3, IMMT, IMPA2,
INO80E, INPP4B, INTS14, INTS5, IPPK, IQCH, IQGAP2, ISM1, ISOC1, ITPRIP, ITPRIPL2, ITSN1, IVNS1ABP, IWS1, JADE3, JOSD1, JPT1, JRKL, KATNA1, KCNA5, KCNK5, KCNMA1, KCNS3, KCTD1, KCTD9,
KDM1B, KDM2B, KEAP1, KHDC1, KHDC1L, KHDC4, KIF16B, KIF1B, KIF24, KLF12, KLHDC1, KLHL2, KLHL21, KLHL22, KLHL27, KRR1, L2HGDH, L3MBTL4, LANCL1, LBH, LCLAT1, LDB1, LDLR, LDLRAD3, LEKR1,
LETMD1, LIG4, LIMK1, LIMK2, LIN9, LINS1, LITAF, LIX1L, LMBR1, LPAR1, LPP, LRIG2, LRP12, LRP8, LRRC20, LRRC27, LRRC57, LRRK2, LRWD1, LSM10, LSM6, LUZP1, LYAR, LYPLAL1, LYSET,
LZTR1, MACF1, MAD2L1BP, MALT1, MAN1A1, MAP4K1, MAP6D1, MAP7D1, MAPK10, MAPK1IP1L, MAVS, MB21D2, MBLAC1, MBOAT2, MBTPS1, MCCC2, MCM3, MCM6, MCM8, MDC1, MDH1, ME2, ME3, MED14, MED23,
MED26, MEGF9, METTL2A, METTL2B, METTL4, METTL5, MFAP3L, MFSD2A, MFSD6, MGAT1, MIB1, MICA, MICB, MIF4GD, MIIP, MITF, MKI67, MKS1, MLC1, MLKL, MLXIP, MNAT1, MNS1, MOAP1, MOB3C,
MOCS2, MOGS, MOSMO, MOV10, MPHOSPH6, MRE11, MRM3, MROH8, MRPL15, MRPL21, MRPL35, MRPL39, MRPL47, MRPL9, MRPS34, MRPS9, MRTFA, MSANTD2, MSANTD3, MSH3, MSH6, MSI2, MSMO1, MSTO1, MTA2,
MTCH1, MTCL2, MTCP1, MTERF1, MTFR1L, MTHFS, MTIF3, MTUS1, MTX2, MVD, MXI1, MYBL1, MYO18A, MYO5A, MYO6, MYRIP, MZT2A, MZT2B, NAA11, NAA20, NAA35, NAA60, NAAA, NADK, NAE1,
NAF1, NAGA, NANP, NANS, NAPEPLD, NARS1, NCEH1, NCOA4, NDC80, NDUFA6, NDUFA9, NDUFAF3, NDUFAF6, NDUFB5, NDUFB6, NDUFS6, NEDD9, NEK11, NEK4, NELFA, NELL1, NEU3, NF1, NFE2, NFKBIA,
NIPA1, NIPSNAP2, NIT2, NKAIN3, NKX3-1, NLRC3, NMD3, NME1-NME2, NME2, NME2P1, NMI, NMRK1, NOD1, NOLC1, NOP16, NOVA1, NPL, NQO1, NR1D2, NR4A2, NRBP1, NRF1, NRP1, NRP2, NSA2,
NSF, NSMCE2, NSUN5, NSUN5P2, NT5C, NTN4, NUCB2, NUDCD1, NUDT10, NUDT11, NUDT15, NUDT21, NUFIP1, NUP133, NUP153, NUP50, NUP54, NUTF2, NXF1, NXPE3, OAS3, ODC1, OGFOD1, OPA1, ORC5,
OSBPL9, OSR2, OSTF1, OSTM1, OXR1, PA2G4, PABIR1, PACSIN2, PAFAH1B2, PAG1, PAIP2, PAK1, PALM2AKAP2, PAM, PANK2, PAQR3, PAQR8, PARD6B, PARG, PARP9, PARPBP, PCCA, PCF11, PCGF5, PCGF6,
PCNT, PCNX2, PCSK5, PDCD10, PDCD11, PDE3A, PDE4D, PDE4DIP, PDE5A, PDE7B, PDE8A, PDGFC, PDGFD, PDIA4, PDIK1L, PDK1, PDK3, PDLIM1, PDP1, PDSS1, PEAK1, PET117, PEX26, PEX6, PFKFB3,
PFKP, PFN1, PGAM1, PGAM4, PGAM5, PGBD1, PGBD2, PGD, PGM3, PHF11, PHF2, PHF8, PHLDA1, PHLDB2, PHYH, PI4KA, PIGC, PIGX, PIGZ, PIM1, PIP5K1B, PITPNB, PJVK, PKIB, PLAC8,
PLAGL1, PLAGL2, PLCXD2, PLEKHA2, PLEKHG3, PLEKHM3, PLGRKT, PLIN2, PLK1, PLK2, PLOD2, PLSCR4, PLXNB1, PLXNC1, PMAIP1, PMP22, PNISR, PNPT1, PNRC1, POFUT1, POGK, POLA2, POLR1A, POLR1H, POLR2C,
POLR2D, POLR3B, POM121, POM121B, POM121C, POP1, POPDC1, POR, POU2AF1, POU3F2, PPIC, PPIL2, PPM1H, PPP1R3B, PPP1R9B, PPP2R2B, PPP2R3C, PPP2R5D, PPP2R5E, PPP4R1, PPP6C, PPWD1, PRADC1, PRCP, PRDM1,
PRDX4, PRELID1, PRELID2, PRELID3A, PREP, PREX1, PRICKLE1, PRKAB1, PRKAB2, PRKAG1, PRKAG2, PRKCQ, PRKD2, PRKRA, PRMT7, PRNP, PRORP, PRPSAP1, PRRG4, PSMA3, PSMB1, PSMB10, PSMB4, PSMB8, PSMB9,
PSMC5, PSMD7, PSME1, PSME3, PSME3IP1, PTCD3, PTGES3L-AARSD1, PTGS2, PTPA, PTPDC1, PTPN11, PTPN22, PTPN23, PTRHD1, PTTG1IP, PUDP, PUS1, PUS7, PYGO1, QRSL1, RAB11FIP2, RAB12, RAB1A, RAB23, RAB24,
RAB27A, RAB34, RAB39A, RAB3GAP2, RAB3IP, RAB5B, RAB5IF, RAB6A, RAB6C, RAB6D, RABEP1, RABGAP1L, RAD9A, RALGPS2, RALY, RAN, RASA1, RASGRP1, RASSF2, RBBP5, RBCK1, RBIS, RBM27, RBM28, RBM4,
RBM45, RBX1, RCC1L, RCOR1, RCOR3, REPIN1, RERE, RETREG3, RFC1, RFC2, RFFL, RFK, RFWD3, RGS10, RGS16, RHNO1, RHOT1, RIC8B, RIDA, RIGI, RIMKLB, RIN3, RIOK1, RMC1, RMND1,
RNF13, RNF14, RNF144B, RNF167, RNF4, RNF6, RNF8, RNGTT, RNPS1, ROCK2, RORA, RORB, RPA1, RPL10A, RPL15, RPL22L1, RPL27A, RPL28, RPL30, RPL39L, RPN2, RPRD1B, RPS25, RPS6KA5, RPUSD4,
RRAGD, RRP1B, RSF1, RSPH3, RSPRY1, RTCA, RTKN2, RTN1, RTN4IP1, RTRAF, RUFY2, RUSC2, RUSF1, RWDD2A, RWDD2B, RXYLT1, S100A11, S100PBP, SAAL1, SACK1D, SAFB, SAFB2, SAP30L, SASS6, SBDS,
SCAF8, SCARB2, SCLY, SCMH1, SCN9A, SCOC, SDAD1, SDC2, SDE2, SDF2, SEC22B, SECISBP2, SEH1L, SELENOH, SEMA4B, SEPHS1, SERAC1, SERGEF, SERINC1, SERPINE2, SERPINI1, SERTAD2, SESN1, SF3A3, SFI1,
SFMBT2, SFSWAP, SFT2D2, SGSM3, SH2D4B, SH3BGR, SHMT1, SIRAL1, SIRPA, SLC11A2, SLC15A4, SLC16A10, SLC16A2, SLC1A5, SLC23A2, SLC25A11, SLC25A12, SLC25A13, SLC25A19, SLC25A28, SLC25A29, SLC26A2, SLC30A1, SLC30A5, SLC30A7,
SLC35E3, SLC35G1, SLC36A1, SLC3A2, SLC41A1, SLC43A1, SLC43A3, SLC44A1, SLC49A4, SLC4A1AP, SLC7A1, SLC7A6OS, SLC8A3, SLC9B1, SLCO4C1, SLCO5A1, SLFN11, SLFN13, SLX9, SMAD3, SMAD5, SMAD7, SMAGP, SMARCA4, SMARCAD1,
SMC3, SMG6, SMG7, SMIM8, SMPD2, SMPD4, SMURF2, SMYD2, SMYD4, SNAP29, SNAPC3, SNCA, SNRNP200, SNRNP40, SNRNP48, SNRPD1, SNTB2, SNURF, SNX29, SNX29P2, SNX3, SNX4, SOAT1, SOBP, SOHLH2,
SOS2, SOX5, SOX7, SP110, SP140, SP140L, SP3, SPAG4, SPCS2, SPEF2, SPG7, SPI1, SPNS3, SPOCK3, SPOPL, SPPL2A, SPRY1, SPTAN1, SPTSSB, SRM, SRP68, SRP9, SRR, SRRM1, SRSF10,
SRSF4, SRSF9, SSBP1, SSH3, SSX2IP, ST3GAL3, ST3GAL6, ST7, STAC, STARD7, STAT3, STEAP2, STIM1, STK4, STK40, STMP1, STOX2, STRADB, STRBP, STRN3, STT3A, STX11, STX18, STX5, STXBP4,
SUCLG1, SUCLG2, SUMF2, SUMO1, SUPT6H, SUPT7L, SUV39H2, SVIL, SYDE2, SYNJ2, SYTL2, TACO1, TAF13, TAF1A, TAF2, TALDO1, TANC1, TAOK1, TAP1, TAP2, TAPBPL, TARBP1, TARDBP, TBC1D32, TBP,
TCEANC2, TCF3, TCP11L1, TCTN1, TDG, TDRKH, TEAD4, TEN1, TENT4A, TENT4B, TEX9, TGFBR1, TGFBRAP1, TGIF2, TGOLN2, THADA, THAP12, THAP7, THSD7A, TIAL1, TIAM1, TICAM2, TIGAR, TIMM23, TIMM23B,
TIRAP, TJP2, TK2, TKFC, TLE1, TLL2, TLNRD1, TLR1, TLR6, TM2D1, TMED2, TMED7, TMED7-TICAM2, TMED8, TMEM11, TMEM126A, TMEM135, TMEM14A, TMEM167A, TMEM167B, TMEM168, TMEM175, TMEM179B, TMEM231, TMEM238,
TMEM243, TMEM254, TMEM268, TMEM43, TMEM45A, TMEM50A, TMEM59, TMEM74, TMEM97, TMTC2, TMTC3, TMX3, TNFAIP1, TNIP1, TNRC6A, TOMM20L, TOMM34, TOPBP1, TOPORS, TOR3A, TPD52L2, TPMT, TRAF1, TRAK2, TRAP1,
TRAPPC10, TRAPPC12, TRAPPC3, TRAPPC4, TRIB1, TRIM14, TRIM2, TRIM26, TRIM44, TRIM52, TRIM56, TRIP11, TRIP12, TRMT11, TRMT13, TRMT6, TSFM, TSG101, TSKU, TSLIG3B, TSPYL4, TTC21A, TTC32, TTI1, TUBA1C,
TUBG1, TUBGCP3, TUBGCP4, TULP3, TXNDC11, TXNDC5, TXNL4A, TXNRD1, TYW1, TYW1B, TZMP1, U2AF1, U2SURP, UBA7, UBC, UBE2D1, UBE2E1, UBE2L6, UBE2R2, UBE2W, UBLCP1, UBOX5, UBTD2, UCP2, UEVLD,
UGP2, UGT3A1, UGT3A2, UGT8, UNC45A, UQCC1, UQCRC1, UROS, USF1, USP14, USP18, USP22, USP32, USP36, USP41P, USP46, USP6, UTP15, UTP23, UTP4, UXS1, VAMP4, VCPKMT, VEGFC, VGLL3,
VPS33B, VPS36, VPS4A, VPS53, VTI1A, VTI1B, WASHC5, WBP1L, WDFY1, WDPCP, WDR11, WDR3, WDR54, WDR55, WDR5B, WDR7, WDR70, WDR91, WDSUB1, WIPF1, WLS, WRAP53, WSB2, WT1, XAF1,
XRCC4, XRN2, XRRA1, XTBD1, YARS1, YBX1, YEATS4, YES1, YLPM1, YTHDC2, YTHDF2, ZBED3, ZBED4, ZBTB18, ZBTB5, ZC3H13, ZC3H14, ZC3H7A, ZC3H7B, ZCCHC17, ZDHHC14, ZDHHC3, ZDHHC6, ZFAND6, ZFAT,
ZFHX3, ZFP3, ZFP64, ZGPAT, ZHX1, ZKSCAN3, ZKSCAN4, ZNF117, ZNF148, ZNF174, ZNF23, ZNF248, ZNF250, ZNF260, ZNF266, ZNF267, ZNF286A, ZNF286B, ZNF346, ZNF420, ZNF48, ZNF490, ZNF561, ZNF562, ZNF583,
ZNF595, ZNF688, ZNF708, ZNF710, ZNF716, ZNF718, ZNF726, ZNF728, ZNF732, ZNF770, ZNF786, ZNF791, ZNF836, ZNF841, ZNF878, ZNF90, ZSCAN12, ZSCAN25, ZSCAN30, ZYG11B, ZZEF1

Study: PMC5263239
